Set: Sulfite oxidase deficiency
Species: Homo sapiens
Database: Enrichr library Rare Diseases AutoRIF ARCHS4 Predictions
Set type: genes associated with a disease
Resource: https://amp.pharm.mssm.edu/geneshot/

Genes (200):
ABCA2, ABLIM2, ADAM11, ADGRB2, ADORA1, AGAP2, AK5, ANKRD24, APBB1, APLP1, ARHGEF25, ARHGEF4, ARNT2, ASPNAT, ATP1A2, ATP1A3, ATP2B2, ATP2B3, ATP6V0A1, B3GAT1, BRSK1, BSN, CA11, CABP1, CADM3,
CALM1, CALM3, CALY, CAMK2A, CAMK2B, CAMK2N1, CAMKK2, CASKIN1, CDK5R2, CEND1, CHD5, CHN1, CHRM1, CLCN4, CLIP3, CLSTN3, CNTNAP1, CPLX1, CPLX2, CPNE6, DDN, DIRAS1, DIRAS2, DLG4, DLGAP1,
DLGAP3, DNAJB2, DNAJC6, DNM1, DOCK3, EEF1A2, ENO2, EPB41L1, FAIM2, FAM131B, FAM163B, FBXL16, GABBR1, GABRA1, GABRD, GALNT17, GAS7, GDI1, GNAO1, GRIN1, HAPLN4, HCN2, HPCA, HPCAL4, IDS,
IQSEC3, JPH3, JPH4, KCNA2, KCNC1, KCNC3, KCNF1, KCNH3, KCNJ4, KCNJ9, KCNS1, KIAA0513, KIF1A, KIF3C, KIF5A, KLC2, KNDC1, LGI3, LMTK3, LYNX1, MAP1A, MAP3K10, MAPK8IP1, MAPK8IP2, MAPRE3,
MAPT, MGAT5B, MTURN, NAPB, NCDN, NCS1, NDRG2, NDRG4, NEURL1, NGEF, NPTX1, NPTXR, NRGN, NRXN2, NYAP1, OLFM1, PACSIN1, PALM, PAQR6, PCDHGC5, PDZD4, PHF24, PHYHIP, PIANP, PKD1,
PNMA8B, PPFIA3, PPFIA4, PPP2R2C, PREPL, PRKAR1B, PRKCZ, PRRT1, PRRT2, PSD, PTGDS, PTPN5, RAB3A, RAB6B, RAP1GAP, RAPGEF4, RASGRF1, RBFOX1, RIMS3, RP5-1187M17.10, RPH3A, RTN3, RUNDC3A, RUSC2, SCAMP5,
SCN1B, SCN2B, SEPTIN4, SEPTIN5, SERPINI1, SHISA4, SLC12A5, SLC17A7, SLC1A2, SLC22A17, SLC25A23, SLC6A1, SLC6A17, SLC6A7, SLC8A2, SNAP25, SNAP91, SNCB, SNPH, SPTBN4, SRCIN1, STMN3, STX1A, STX1B, STXBP1,
SULT4A1, SV2A, SV2B, SYN1, SYN2, SYNGR1, SYP, SYT1, SYT7, TEF, THRA, TMEM130, TMEM151A, TMEM151B, TMEM59L, TOLLIP, TPPP, TSPAN7, TUBB4A, UNC13A, UNC5A, VAMP2, VSNL1, YWHAG, YWHAH
